Organism: Homo sapiens
Source: Harmonizome dataset GO Biological Process Annotations 2023
Set type: biological process
Association: gene-biological process associations from curated gene annotations
Measurement: association by literature curation

Genes (7):
- ANK3 (ankyrin 3)
- CLIP3 (CAP-Gly domain containing linker protein 3)
- PEX16 (peroxisomal biogenesis factor 16)
- SERINC1 (serine incorporator 1)
- SPTBN1 (spectrin beta, non-erythrocytic 1)
- TLCD1 (TLC domain containing 1)
- TLCD2 (TLC domain containing 2)

Set: membrane biogenesis
A cellular process that results in the biosynthesis of constituent macromolecules, assembly, and arrangement of constituent parts of a membrane. (Gene Ontology, GO_0044091)
Link: http://amigo.geneontology.org/amigo/term/GO_0044091
